Penicillium paxilli: curated Gene Ontology annotations
Source: UniProt-GOA
Evidence codes: EXP inferred from experiment; IDA direct assay; IMP mutant phenotype; ISS sequence or structural similarity

peroxisome (cellular component, GO:0005777)
- paxG (Geranylgeranyl pyrophosphate synthase paxG): located in, EXP PMID:19529962

paxilline biosynthetic process (biological process, GO:0140873)
- paxM (FAD-dependent monooxygenase paxM): acts upstream of or within, IMP PMID:23949005
- paxB (Terpene cyclase paxB): acts upstream of or within, IMP PMID:23949005
- paxQ (Cytochrome P450 monooxygenase paxQ): acts upstream of or within, IDA PMID:17428785
- paxA (Terpene cyclase paxA): acts upstream of or within, IMP PMID:23949005
- paxD (Indole diterpene prenyltransferase paxD): acts upstream of or within, IDA PMID:23525886
- paxG: acts upstream of or within, IMP PMID:11169115
- paxC (Prenyl transferase paxC): acts upstream of or within, IMP PMID:23949005
- paxP (Cytochrome P450 monooxygenase paxP): acts upstream of or within, IDA PMID:17428785

(2E,6E)-farnesyl diphosphate synthase activity (molecular function, GO:0004337)
- paxG: enables, ISS

dimethylallyltranstransferase activity (molecular function, GO:0004161)
- paxG: enables, ISS

geranylgeranyl diphosphate synthase activity (molecular function, GO:0004311)
- paxG: enables, ISS

monooxygenase activity (molecular function, GO:0004497)
- paxQ: enables, IDA PMID:17428785
- paxP: enables, IDA PMID:17428785

prenyltransferase activity (molecular function, GO:0004659)
- paxD: enables, IDA PMID:23525886
